placental labyrinth hypoplasia
Mus musculus (genes given as human orthologs), Harmonizome dataset MPO Gene-Phenotype Associations

underdevelopment or reduced size, usually due to a reduced number of cells, of the placental labyrinth, the structure where embryonic blood vessels are surrounded by trophoblast cells and maternal blood (Mammalian Phenotype Ontology, MP_0001715)

Link: http://www.informatics.jax.org/searches/Phat.cgi?id=MP:0001715
Set type: phenotype
Association: gene-phenotype associations from phenotyping studies of knockout mice
Measurement: association by various assays depending on phenotype

Genes (15):
AGO2, CDH1, CSF2, DDX11, DLK1, EGFR, ELAVL1, FZR1, GAB1, HOXA13, MYC, PAXIP1, PPARG, TTPA, ZFP36L1
